Gene list: hel
Species: Homo sapiens
Database: Harmonizome dataset GeneRIF Biological Term Annotations
Set type: biological term
Association: gene-biological term associations from literature-supported statements describing functions of genes
Measurement: association by literature curation

Genes (16):
PF4, TGFB1, KCNN4, ITGB1, HLA-DRB3, SHH, PAWR, ITGA2, HLA-DQA1, MECOM, HEMGN, JAK2, AOC3, TGM2, ILK, HLA-DPB1
